GO term: heparan sulfate 2-sulfotransferase activity
Species: Gallus gallus
Database: Gene Ontology annotations
Description: Catalysis of the reaction: 3'-phosphoadenosine 5'-phosphosulfate + heparan sulfate = adenosine 3',5'-bisphosphate + heparan sulfate 2-O-sulfate; results in 2-O-sulfation of iduronic acid residues in heparan sulfate.
Identifier: GO:0004394
Synonyms: heparan sulfate 2-O-sulfotransferase activity; heparan-sulfate 2-O-sulphotransferase activity
Parent terms: is a heparan sulfate sulfotransferase activity
Aspect: molecular function
Evidence codes: IBA biological aspect of ancestor; IEA electronic annotation

Genes annotated directly (1):
- HS2ST1 (heparan sulfate 2-O-sulfotransferase 1): enables, IBA; IEA
